Organism: Xenopus laevis
Source: Gene Ontology annotations
Aspect: biological process
Evidence codes: IEA electronic annotation; ISS sequence or structural similarity

Genes annotated directly (1):
- hikeshi.L (heat shock protein nuclear import factor hikeshi L homeolog): acts upstream of or within, ISS

Genes annotated directly: acts upstream of or within, IEA (85):
cope.S, snx18.S, ist1.L, ap4s1.L, vps51.L, ap4e1.S, rrbp1.S, snx9.L, ap1s2.L, scamp5.2.S, snx33.L, ktn1.L, cog8.L, duoxa1.S, vps37b.L, cog2.S, cope.L, ap4b1.L, arl8b.L, vps37a.L, snx18.L, scamp5.2.L, scamp1.L, ap2b1.S, ap1s1.L,
ap3d1.S, snx4.L, vps37a.S, arl10b.L, ap3s2.S, gnptab.S, snx4.S, gnptab.L, tsg101.L, uevld.L, ap3s1.S, sel1l.L, lin7c.L, gdi1.S, snx33.S, ap1b1.L, vps37b.S, lin7c.2.L, ap1s3.S, tom1.L, sec61a1.S, snx9.S, tom1.S, arl8b.S, XB5993342.S,
snx21.S, sec61a1.L, ap1s2.S, XB5993342.L, sec62.S, vps35.S, gdi2.S, ap2b1.L, gdi2.L, scamp1.S, tom1l1.L, lin7b.L, ap2s1.L, vps35.L, ap1s1.S, rrbp1.L, rcn2.L, duoxa1.L, ap1b1.S, scamp2.S, sec61g.L, gdi1.L, sec61g.S, scamp3.L, snx21.L,
ap3d1.L, snx20.L, sec62.L, vps28.S, scamp2.L, ap2a1.L, ist1.S, ap2a2.L, scamp5.S, ap1s3.L

Further genes annotated to more specific terms (238):
tpr.S, sec24b.S, tram1.L, ap1g2.L, stx6.S, stx16.L, hnf1a.L, selenos.S, ipo4.L, copg2.S, nup214.L, vti1a.S, cog7.L, uso1.L, napb.S, fgf9.S, vti1a.L, ipo9.S, tnpo3.L, copb1.S, ufd1.L, snx2.S, kpna4.L, pex12.S, tfrc.L,
rph3al.L, ric1.S, sytl2.S, pex14.L, kpna2.L, cd74.L, tnpo2.S, xpo1.L, vip.L, napa.L, rims2.L, snx10.L, rph3al.S, ap1m2.L, tomm40.S, tfrc.S, rab3c.L, pex26.L, ipo7.L, sec24a.L, cse1l.L, m6pr.S, hnf1b.L, kpna6.S, xpo6.L,
gga1.L, pam16.L, cse1l.S, stx11.S, sec24c.L, cltc.L, cog7.S, blzf1.S, ap1m2.S, ap3b1.L, tnpo3.S, m6pr.L, vps26b.L, sec24b.L, nutf2.L, stx1b.L, pex14.S, sar1b.L, selenos.L, mon1b.S, ap1g2.S, kpna1.S, copb1.L, clta.L, sec24d.L,
copb2.L, stx18.S, cltb.S, ipo5.L, vps26a.L, timm44.S, ap3b2.S, tomm7.L, snx5.S, hnf1a.S, uso1.S, tram2.L, pex10.S, copa.L, tomm40.L, vps26b.S, copg1.S, copg1.L, vipas39.L, tnpo1.L, rims1.L, exoc6b.S, ran.S, sytl2.L, kpna2.S,
sec23b.L, chm.S, cltb.L, exoc6.L, xpo5.S, kpna3.L, vps41.S, snupn.L, xpo7.S, cog3.L, rab3d.S, sec23a.S, kpna7.S, stx3.L, ramp3.L, pex12.L, xpo7.L, ipo5.S, sytl1.L, ipo8.L, ramp1.S, pex10.L, timm23.L, xpo6.S, appbp2.S,
ipo7.S, rph3a.S, snapin.S, ap4m1.S, stx2.L, sar1a.S, snapin.L, kpna1.L, rab3d.L, sec24a.S, ap2m1.L, tram1.S, ttc24.L, rab3a.S, erp29.S, snx10.S, snx11.S, tomm40l.S, rilpl1.L, sec61b.L, pex13.L, rab3b.S, srpra.L, rtn2.L, kpna6.L,
rims1.S, hnf1b.S, bcap29.L, ramp1.L, sec24c.S, blzf1.L, tram2.S, tomm22.L, stx5.L, kpnb1.S, vps26c.L, exph5.S, XB5896658.S, kpna3.S, tomm20.S, scg5.L, sytl1.S, tgfbrap1.L, ric1.L, ipo11.S, tnpo1.S, timm21.S, appbp2.L, sytl4.S, sar1a.L,
stx5.S, ipo9.L, ran.L, gga3.S, sec24d.S, stx12.L, gga1.S, tnpo2.L, bcap31.L, stx1a.L, chm.L, cltcl1.S, stx6.L, cltcl1.L, vti1b.S, f8a1.L, stx18.L, mon1a.L, bcap29.S, rab3c.S, ap1m1.S, cog3.S, rab3a.L, cltc.S, vps16.S,
pex5.S, lonp2.L, snx2.L, stx11.L, ap3m2.S, copa.S, vmp1.L, rilpl2.L, vps18.S, sec23a.L, copz1.S, ufd1.S, sytl3.L, unc119b.S, copz1.L, stx4.L, sytl4.L, pam16.S, clta.S, stx16.S, sytl5.L, napg.L, snx6.L, pex2.L, kpna4.S,
ap3m2.L, rab3b.L, kpna7.L, xpo1.S, ipo13.L, vps26a.S, cd74.S, snx5.L, ap1g1.L, ipo13.S, copb2.S, sytl5.S, timm21.L

GO term: protein transport
The directed movement of proteins into, out of or within a cell, or between cells, by means of some agent such as a transporter or pore.
Identifier: GO:0015031
Parent terms: is a transport; is a intracellular protein localization; is a establishment of protein localization
Child terms with annotated genes: intracellular protein transport (252); protein secretion (6); retrograde protein transport, ER to cytosol (2); transferrin transport (2); lipoprotein transport (2); Golgi to plasma membrane protein transport (2); protein transmembrane transport (26); neurotransmitter receptor transport (2)
